tRNA pseudouridine(13) synthase activity
Macaca mulatta, Gene Ontology annotations

Catalysis of the reaction: uridine(13) in tRNA = pseudouridine(13) in tRNA.

Identifier: GO:0160150
Parent terms: is a tRNA pseudouridine synthase activity
Aspect: molecular function
Evidence codes: IEA electronic annotation

Genes annotated directly (1):
- PUS7 (pseudouridine synthase 7): enables, IEA
